Transcription factor: CREM (cAMP responsive element modulator) (part 1 of 6)
Species: Homo sapiens
Database: UniBind robust binding sites
Method: ChIP-seq peaks with a well-placed motif match, within 1000 bases of a transcription start site; from most of the collection's experiments

Genes with a site, most supported first (15720):
LINC01409, ENSG00000291215, HES4, ISG15, AURKAIP1, ATAD3B, ATAD3A, SSU72, SSU72-AS1, CDK11B, FO704657.1, CDK11A, ENSG00000227775, GNB1, PEX10, ENSG00000289610, CEP104, DFFB, ENSG00000226944, RNF207, GPR153, ZBTB48, THAP3, CAMTA1, ENSG00000237436,
VAMP3, RERE, H6PD, LINC02606, KIAA2013, MFN2, AL096840.2, CASP9, ENSG00000235084, ENSG00000237301, BX284668.6, ENSG00000290122, SDHB, UBR4, EMC1-AS1, MUL1, CDC42, ENSG00000285752, LUZP1, ENSG00000289014, GALE, SRRM1, RHCE, MACO1, ZNF593,
C1orf232, DHDDS, TMEM222, GPR3, WASF2, FAM76A, AL020997.5, STX12, AL020997.2, RPA2, AL353622.2, SESN2, RCC1, EPB41, MECR, SNRNP40, ZCCHC17, IQCC, ENSG00000224066, BSDC1, SMIM12, ZMYM1, SFPQ, NCDN, KIAA0319L,
PSMB2, THRAP3, STK40, LSM10, MRPS15, MIR6732, GNL2, AL513220.1, AIRIM, YRDC, C1orf122, MTF1, INPP5B, UTP11, AKIRIN1, NDUFS5, RLF, NFYC, FOXJ3, KIF2C, RPS8, SNORD46, AL592166.1, SNORD55, EIF2B3,
UROD, HECTD3, GPBP1L1, NSUN4, EFCAB14, STIL, EPS15, NRDC, AL445685.1, ENSG00000285839, KTI12, ORC1, PRPF38A, CZIB, CZIB-DT, MAGOH, MAGOH-DT, ITGB3BP, EFCAB7, LRRC40, SRSF11, ANKRD13C, ANKRD13C-DT, CTH, DNAJB4,
AC103591.3, RPF1, DNAI3, BCL10, ENSG00000223653, CCN1, LMO4, KYAT3, RBMXL1, ZNF644, RPL5, ABCD3, AC118469.2, EXTL2, AC104506.1, RNPC3, RNPC3-DT, PRPF38B, ENSG00000290126, STXBP3, CLCC1, TAF13, SORT1, AHCYL1, RBM15,
RBM15-AS1, ST7L, CAPZA1, TRIM33, BCAS2, NRAS, CSDE1, SIKE1, WARS2-AS1, WARS2, ENSG00000290121, RNVU1-2A, RNVU1-6, ENSG00000233396, AC239799.2, LOC124904613, ENSG00000287978, ACP6, RNVU1-22, RNVU1-2, MIR6077, H2BC21, H2AC20, MRPS21, PRPF3,
ENSA, LOC112268239, ARNT, SETDB1, PRUNE1, MINDY1, ZNF687, ZNF687-AS1, RFX5, RFX5-AS1, PSMB4, POGZ, CHTOP, ENSG00000271853, AL162258.2, ILF2, SLC39A1, AL358472.4, RPS27, HAX1, ADAR, CKS1B, TRIM46, KRTCAP2, GON4L,
RIT1, SSR2, LOC105371729, PMF1, PMF1-BGLAP, MIR9-1HG, ENSG00000289593, GPATCH4, BCAN-AS2, METTL25B, ISG20L2, ETV3, COPA, NCSTN, SDHC, ATF6, ATF6-DT, ENSG00000259788, SCYL3, KIFAP3, FMO4, PRRC2C, METTL13, DARS2, CENPL,
ZBTB37, GAS5, CACYBP, LOC105371622, MRPS14, SOAT1, AXDND1, MR1, IER5, ENSG00000289589, EDEM3, TPR, ODR4, RO60, UCHL5, ASPM, TMEM9, UBE2T, PPP1R12B, KLHL12, ADIPOR1, TMEM183A, ENSG00000288925, PPP1R15B, ENSG00000288934,
DSTYK, CD55, CD46, C1orf74, UTP25, LINC00467, ENSG00000287033, DTL, INTS7, LINC02608, PPP2R5A, AC092803.4, AC092803.1, ATF3, PROX1, PROX1-AS1, DUSP10, MIA3, SEPTIN7P13, ENSG00000291068, FBXO28, WDR26, SDE2, ENSG00000289341, ARF1,
C1orf35, MRPL55, GUK1, IBA57, RNF187, ENSG00000279306, NUP133, ENSG00000223635, TSNAX, TSNAX-DT, TSNAX-DISC1, ENSG00000287856, ARID4B, GGPS1, B3GALNT2, LGALS8, ZBTB18, ENSG00000289055, HNRNPU, BX323046.1, DRC8, ENSG00000272195, ZNF670-ZNF695, ZNF670, ENSG00000290683,
GTPBP4, AL359878.1, WDR37, IDI1, MCM10, PHYH, CDNF, HSPA14, MSANTD7, RSU1, LOC105376435, NSUN6, DNAJC1, AL158211.3, MASTL, YME1L1, ACBD5, AL160291.1, ZNF438, CREM, AL392046.1, ZNF25, ZNF25-DT, ENSG00000290535, SEPTIN7P9,
BMS1, HNRNPF, ENSG00000230555, ZNF487, MARCHF8, SGMS1, ENSG00000226200, CSTF2T, ZWINT, LOC124902546, EGR2, JMJD1C, DDX50, DDX21, SAR1A, PPA1, EIF4EBP2, DNAJB12, ECD, FAM149B1, DNAJC9, DNAJC9-AS1, ENSG00000288559, ANXA7, BMS1P4-AGAP5,
GLUD1P3, BMS1P4, ENSG00000290737, SEC24C, LOC124902453, VCL, ADK, GHITM, HECTD2, BTAF1, CPEB3, MARCHF5, KIF11, CEP55, ENTPD1-AS1, ARHGAP19, ARHGAP19-SLIT1, FRAT2, ENSG00000225850, AL355490.2, RRP12, AVPI1, GOT1, GOT1-DT, CHUK,
ENSG00000227492, CWF19L1, OLMALINC, ENSG00000289301, SLF2, AL138762.1, BTRC, PPRC1, NOLC1, SMC3, SHOC2, BBIP1, TRUB1, EIF3A, ENSG00000289126, TIAL1, SEC23IP, PSTK, AL731577.2, ENSG00000289280, PPP2R2D, INPP5A, BET1L, RIC8A, PTDSS2,
RNH1, RPLP2, NUP98, PGAP2, RRM1, ARFIP2, TIMM10B, ENSG00000283977, TAF10, AC091564.6, TPP1, MRPL17, TMEM9B, ENSG00000254860, ZNF143, ZNF143-AS1, WEE1, RNF141, IRAG1-AS1, ZBED5, ZBED5-AS1, TEAD1, RPS13, HPS5, GTF2H1,
LDHA, TSG101, ENSG00000289499, SPTY2D1, PRMT3, LIN7C, BDNF-AS, KIF18A, METTL15, DCDC1, ELP4, IMMP1L, TCP11L1, CSTF3, CSTF3-DT, HIPK3, NAT10, PDHX, TRIM44, AC068205.2, ALKBH3, ENSG00000246250, ALKBH3-AS1, AC087521.3, CRY2,
DDB2, MED19, TMX2, TMX2-CTNND1, LPXN, ZFP91, ENSG00000255073, LINC02739, ENSG00000255139, OSBP, CCDC86, AP000777.2, TMEM109, TMEM109-DT, FADS2, FADS1, TUT1, ENSG00000255508, B3GAT3, HNRNPUL2, HNRNPUL2-BSCL2, TMEM179B, AP001160.3, NXF1, STX5,
STX5-DT, TEX54, WDR74, SLC3A2, NAA40, COX8A, ENSG00000256100, FKBP2, LOC114841035, BAD, GPR137, SF1, ENSG00000269038, ATG2A, PPP2R5B, SNX15, CDCA5, ZFPL1, ZNHIT2, AP003068.3, MRPL49, FAU, ENSG00000289259, ENSG00000279243, AP000769.6,
ZNRD2, ENSG00000260233, KAT5, FOSL1, BRMS1, RCE1, RPS6KB2, CDK2AP2, ENSG00000289343, PPP6R3, IGHMBP2, MRPL21, NUMA1, LRRC51, LRTOMT, ANAPC15, CLPB, SPCS2, XRRA1, RPS3, SNORD15A, UVRAG, ENSG00000255507, PAK1, NARS2,
RAB30, ANKRD42, ANKRD42-DT, DLG2, TMEM126B, CREBZF, SLC36A4, CEP295, MED17, PANX1, FAM76B, CEP57, BIRC2, ENSG00000288833, TMEM123, DCUN1D5, AASDHPPT, KBTBD3, C11orf65, POGLUT3, DDX10, CFAP68, FDXACB1, ENSG00000258529, TIMM8B,
SDHD, ENSG00000255292, PTS, RBM7, C11orf71, ENSG00000255663, ZPR1, SIDT2, MPZL3, UBE4A, IFT46, RPS25, TRAPPC4, ENSG00000283704, HMBS, RNF26, USP2-AS1, USP2, FYRD1, CCDC15, CCDC15-DT, EI24, STT3A, ENSG00000149557, FOXRED1,
SRPRA, PRDM10, PRDM10-DT, ITFG2-AS1, ITFG2, ENSG00000258325, GAPDH, ZNF384, ENSG00000289303, COPS7A, AC125494.3, ENSG00000288814, MLF2, LRRC23, CLSTN3, AC018653.3, NECAP1, ENSG00000279865, PHC1, M6PR, GABARAPL1, MAGOHB, ENSG00000255790, BORCS5, LOH12CR2,
GPR19, WBP11, C12orf60, EPS8, STRAP, RECQL, GOLT1B, ENSG00000250166, C2CD5, ETNK1, ETNK1-DT, AC087239.1, ENSG00000289928, AC022509.4, STK38L, PPFIBP1, CCDC91, AC022364.1, ERGIC2, SINHCAF, DENND5B, AMN1, AMN1-AS1, FGD4, ALG10B,
PPHLN1, ZCRB1, PUS7L, IRAK4, ENSG00000273015, SCAF11, ENSG00000289046, SLC38A2, SLC38A2-AS1, CCNT1, PRKAG1, LMBR1L, TUBA1C, ENSG00000258101, COX14, AC074032.1, ATF1, TFCP2, DAZAP2, NR4A1, ATG101, PCBP2, TARBP2, AC023509.3, HOXC10,
ENSG00000251151, ENSG00000273049, CBX5, HNRNPA1, ENSG00000289154, DNAJC14, TMEM198B, PYM1, CDK2, PMEL, AC025162.1, RPL41, ZC3H10, ESYT1, AC034102.6, MYL6B, MYL6, MYL6B-AS1, SPRYD4, BAZ2A, PTGES3, STAT6, R3HDM2, R3HDM2-DT, GLI1,
TSPAN31, METTL1, EEF1AKMT3, ENSG00000257921, GIHCG, KICS2, ENSG00000243024, LEMD3, LOC124902953, MDM2, CPSF6, YEATS4, CCT2, MIR3913-1, MIR3913-2, CNOT2, PRANCR, ZFC3H1, THAP2, RAB21, TBC1D15, METTL25, CCDC59, ENSG00000139323, POC1B-GALNT4,
BTG1, ENSG00000245904, SOCS2, CRADD, CEP83, CEP83-DT, NEDD1, TMPO, TMPO-AS1, SLC25A3, SCYL2, DEPDC4, WASHC3, UQCC6, TXNRD1, TMEM263, TMEM263-DT, PWP1, ISCU, ALKBH2, AC007637.1, MVK, MMAB, C12orf76, IFT81,
ANAPC7, BRAP, ACAD10, MAPKAPK5, MAPKAPK5-AS1, ENSG00000292259, PTPN11, AC079384.2, RNU4-2, TRIAP1, GATC, COQ5, MLEC, C12orf43, KDM2B, ENSG00000256742, ENSG00000286586, PSMD9, ENSG00000256950, AC069503.4, DIABLO, VPS37B, SBNO1, SBNO1-AS1, MIR8072,
GTF2H3, EIF2B1, UBC, MIR5188, EP400P1, NOC4L, DDX51, ZNF26, ZNF891, ZNF10, ENSG00000256825, MPHOSPH8, XPO4, SAP18, LOC124900339, PARP4, CPAP, RPL21, ENSG00000234772, ENSG00000275294, PAN3, UBL3, HMGB1, AL353648.1, BRCA2,
ZAR1L, N4BP2L2, ENSG00000288767, RFC3, CCDC169, CCDC169-SOHLH2, ALG5, EXOSC8, KBTBD6, KBTBD6-DT, NUFIP1, GPALPP1, GTF2F2, TPT1, ENSG00000170919, COG3, LCP1, SUCLA2, NUDT15, MED4, RB1, RB1-DT, FNDC3A, AL161421.1, CDADC1,
ENSG00000288743, KPNA3, AL136301.1, WDFY2, DHRS12, ENSG00000231856, CKAP2, CKAP2-DT, DIAPH3, LINC00355, CLN5, ENSG00000283208, TGDS, UGGT2, ENSG00000280734, TM9SF2, TMTC4, ENSG00000289594, TPP2, TEX30, EFNB2, ING1, ARHGEF7, AL353704.1, PCID2,
CUL4A, CCNB1IP1, RPPH1, PARP2, AL355075.4, PIP4P1, PNP, ZNF219, ENSG00000256221, PABPN1, GMPR2, NEDD8, NEDD8-MDP1, DHRS1, NOP9, NUBPL, ENSG00000257155, PPP2R3C, PRORP, ENSG00000258790, RALGAPA1, KLHL28, TOGARAM1, FKBP3, RPS29,
RN7SL1, RN7SL2, AL627171.1, ENSG00000282885, VCPKMT, RTRAF, SOCS4, WDHD1, MAPK1IP1L, FBXO34, FBXO34-AS1, ARID4A, PSMA3-AS1, TIMM9, KIAA0586, DAAM1, PCNX4, PCNX4-DT, PPM1A, TRMT5, SLC38A6, ARG2, ZFYVE26, ZFP36L1, EXD2,
SLC39A9, ERH, SRSF5, COX16, PSEN1, ZNF410, ALDH6A1, LIN52, FCF1, AREL1, TMED10, AL691403.2, AF111167.1, ENSG00000289340, ENSG00000259687, TTLL5, ERG28, IRF2BPL, AC007686.3, AHSA1, VIPAS39, SPATA7, EFCAB11, ENSG00000259053, PSMC1,
ENSG00000275198, RPS6KA5, PPP4R3A, LYSET, MOAP1, ENSG00000259066, BTBD7, UNC79, OTUB2, ATG2B, GSKIP, PAPOLA, ENSG00000260806, VRK1, BCL11B, SETD3, CCNK, WARS1, WDR25, ENSG00000258404, PPP2R5C, ENSG00000259088, AL118558.3, ENSG00000289482, ZNF839,
CINP, TECPR2, EIF5, ENSG00000291313, MARK3, TRMT61A, ENSG00000260285, KLC1, SIVA1, NIPA2, NSMCE3, EMC7, PGBD4, EMC4, NOP10, NUTM1, CDIN1, TSLIG3B, LOC105370777, CCDC32, RPUSD2, KNL1, RAD51, RAD51-AS1, VPS18,
INO80, RTF1, MGA, EHD4, PLA2G4E-AS1, HAUS2, LRRC57, ENSG00000285942, UBR1, TP53BP1, MFAP1, SHF, AC051619.8, SECISBP2L, GALK2, COPS2, ENSG00000259467, ENSG00000273674, AP4E1, MAPK6, PIGB, PIGBOS1, CCPG1, PIERCE2, POLR2M,
GTF2A2, BNIP2, ICE2, RORA-AS1, RPS27L, RAB8B, USP3, PDCD7, CLPX, DENND4A, SNAPC5, MIR4512, ZWILCH, RPL4, C15orf61, IQCH-AS1, RNU6-1, KIF23, KIF23-AS1, MYO9A, SENP8, ARIH1, ENSG00000261423, ADPGK, ADPGK-AS1,
CYP11A1, ENSG00000261821, EDC3, AC105137.2, CIMAP1C, ISL2, HMG20A, PEAK1, ZFAND6, STARD5, LOC105370921, EFL1, SAXO2, SNHG21, AC105339.6, MRPS11, MRPL46, ISG20, POLG, POLG-DT, TICRR, NGRN, ENSG00000275674, RCCD1, ENSG00000258384,
PRC1, CHD2, MIR3175, RAB11FIP3, RAB40C, UQCC4, CRAMP1, IFT140, MAPK8IP3, RPS2, ENSG00000255198, ENSG00000255513, SNORA78, TBL3, ENSG00000277602, ZNF598, PGP, E4F1, RNPS1, ENSG00000260778, PRSS27, SRRM2, SRRM2-AS1, FLYWCH2, ZNF213,
ZNF213-AS1, ZNF200, NAA60, ZNF597, HMOX2, NMRAL1, CDIP1, UBALD1, UBN1, GLYR1, HAPSTR1, AC010654.1, NDE1, MARF1, MIR484, COQ7, COQ7-DT, CCP110, THUMPD1, UBFD1, EARS2, AC133552.5, LCMT1, LCMT1-AS1, NSMCE1,
NSMCE1-DT, IL4R, AC106739.1, KATNIP, GTF3C1, XPO6, SGF29, AC020765.2, SH2B1, SPNS1, ENSG00000261067, MAZ, AC009133.4, CDIPT, CDIPTOSP, AC120114.2, HIRIP3, INO80E, PPP4C, CD2BP2, ENSG00000260219, ZNF48, FBRS, RNF40, CFAP119,
MIR762HG, MIR4519, STX4, ZNF668, ZNF646, KAT8, AC135050.5, ARMC5, AC026471.1, SHCBP1, DNAJA2, DNAJA2-DT, N4BP1, ENSG00000289119, RBL2, CIAPIN1, COQ9, POLR2C, ADGRG3, CFAP20, ENSG00000260927, MATCAP1, FBXL9P, TMEM208, CTCF,
LOC100505942, ACD, PARD6A, PSKH1, DUS2, DDX28, SLC7A6, NIP7, COG8, DDX19B, ENSG00000260537, DDX19A, DDX19A-DT, ZNF23, ENSG00000247324, ZNF19, AP1G1, ATXN1L, DHODH, DHX38, TXNL4B, PSMD7, PSMD7-DT, RFWD3, TMPOP2,
WDR59, ZNRF1, ADAT1, MON1B, WWOX, LOC112268165, CMC2, CENPN, ENSG00000286221, C16orf46, ENSG00000245059, GAN, ENSG00000289067, ZDHHC7, MTHFSD, FLJ30679, MAP1LC3B, ZC3H18, ENSG00000289151, CYBA, MVD, SNAI3-AS1, RNF166, CTU2, ZNF778,
ZNF778-DT, ANKRD11, RPL13, ENSG00000200084, SPIRE2, CENPBD1P, AFG3L1P, GLOD4, MRM3, PITPNA, MIR22HG, WDR81, OVCA2, AC090617.10, MNT, ZZEF1, CYB5D2, PELP1, PELP1-DT, NUP88, RPAIN, MED31, C17orf100, ENSG00000215067, RNASEK,
RNASEK-C17orf49, ASGR1, GABARAP, ENSG00000279641, ELP5, CTDNEP1, GPS2, ZBTB4, ENSG00000181222, SENP3, CNTROB, TRAPPC1, PER1, AURKB, PFAS, MYH10, TTC19, ZSWIM7, UBB, ZNF624, AC098850.2, COPS3, MED9, SREBF1, ALKBH5,
SMCR8, TOP3A, PRPSAP2, ENSG00000289213, USP22, DHRS7B, MAP2K3, WSB1, MIR4522, TNFAIP1, IFT20, SUPT6H, SDF2, TRAF4, FAM222B, ERAL1, NUFIP2, TAOK1, AC068025.1, MIR4523, NSRP1, AC104984.2, hsa-mir-423, MIR423, MIR3184,
GOSR1, ATAD5, NF1, MIR4733HG, MIR4733, CCT6B, ZNF830, ENSG00000267321, AP2B1, SOCS7, PSMB3, CWC25, MIR4727, RPL23, SNORA21, FBXL20, AC005288.1, ORMDL3, LRRC3C, AC090844.2, PSMD3, RARA, EIF1, STAT3, ATP6V0A1,
PLEKHH3, PSME3, AARSD1, BRCA1, NBR2, NBR1, ENSG00000267002, ENSG00000267340, ENSG00000279602, ARL4D, DUSP3, HROB, TMUB2, ASB16-AS1, ATXN7L3, RUNDC3A, GRN, HEXIM2, ENSG00000224505, CDC27, SP2, ENSG00000264920, CALCOCO2, ATP5MC1, SLC35B1,
AC015795.1, FAM117A, KAT7, MRPL27, EME1, TOB1, TOB1-AS1, SPAG9, AKAP1, AKAP1-DT, MSI2, ENSG00000286732, SRSF1, ENSG00000266086, ENSG00000279069, RNVU1-34, RAD51C, TEX14, IGBP1C, DHX40, CLTC, AC091271.1, VMP1, PTRH2, PPM1D,
CCDC47, DDX42, DDX5, CEP95, FDXR, MRPS7, GGA3, RECQL5, SAP30BP, H3-3B, SEC14L1, SNHG20, SCARNA16, MIR6516, SEPTIN9, USP36, AC139530.1, ENSG00000262660, MRPL12, P4HB, ANAPC11, ALYREF, CSNK1D, ENSG00000287737, FOXK2,
USP14, THOC1, ENSG00000263884, TYMS, ENSG00000176912, AP001178.1, NDC80, METTL4, SMCHD1, CBX3P2, ENSG00000262001, RAB12, NDUFV2, ENSG00000265257, ENSG00000288939, CHMP1B, RNMT, MIMS1, ESCO1, NPC1, TAF4B, RNF138, ENSG00000265008, MAPRE2, RPRD1A,
CTIF, CXXC1, SKA1, MEX3C, TXNL1, NARS1, ZCCHC2, AC064801.1, VPS4B, CNDP2, TSHZ1, ZNF516-DT, ATP9B, TXNL4A, ADNP2, WDR18, TMEM259, RNU6-2, ABCA7, ATP5F1D, NDUFS7, TCF3, CSNK1G2, GNG7, SGTA,
ZNF77, HMG20B, MRPL54, EEF2, YJU2, ENSG00000280247, MPND, CHAF1A, MYDGF, FEM1A, AC005523.1, RPL36, HSD11B1L, DUS3L, ALKBH7, GTF2F1, ENSG00000214347, MIR6790, GPR108, TRIP10, PNPLA6, XAB2, PET100, ENSG00000268400, TIMM44,
AC010336.8, ELAVL1, ENSG00000289255, ENSG00000167774, RPS28, NDUFA7, RAB11B, MIR4999, RAB11B-AS1, ZNF266, ENSG00000287275, ZNF426, ZNF426-DT, ZNF121, ZNF562, S1PR2, MRPL4, ICAM1, RAVER1, AC114271.1, TYK2, CDC37, MIR1181, PDE4A, LDLR,
ENSG00000267174, CCDC159, RAB3D, TMEM205, ZNF627, ZNF823, ZNF44, ZNF791, ZNF490, FBXW9, JUNB, RNASEH2A, GCDH, FARSA, CALR, RAD23A, AC011446.3, ENSG00000267598, YJU2B, DCAF15, RFX1, AC022098.4, ASF1B, ADGRL1-AS1, NDUFB7,
HACL2, AKAP8, AC005785.1, TPM4, RAB8A, SLC35E1, LOC105372295, MED26, ENSG00000141979, SIN3B, OCEL1, COLGALT1, CCDC124, ENSG00000273654, MPV17L2, RAB3A, AC005759.1, ELL, KXD1, UBA52, COPE, DDX49, TSSK6, NDUFA13, ENSG00000258674,
POP4, CEP89, FAAP24, LSM14A, GARRE1, ZNF181, AC020910.5, TMEM147, TMEM147-AS1, HAUS5, HAUS5-DT, RBM42, COX6B1, U2AF1L4, ENSG00000188223, PSENEN, ENSG00000267120, SDHAF1, WDR62, THAP8, ZNF146, ZNF565, ZNF875, ZNF570, ZNF569,
ZNF540, ZNF571, PSMD8, MAP4K1, EIF3K, ECH1, HNRNPL, SARS2, MRPS12, PAF1, MED29, MIR4530, SUPT5H, PSMC4, ZNF780B, ZNF780A, AC005614.1, ENSG00000269749, PLD3, C19orf47, SERTAD3, SERTAD3-AS1, RAB4B, ENSG00000171570, EGLN2,
TMEM91, B9D2, EXOSC5, BCKDHA, ARHGEF1, RABAC1, ZNF574, ENSG00000289115, DEDD2, IRGQ, ZNF576, SRRM5, ZNF155, ZNF222, ENSG00000267022, ENSG00000267144, ZNF233, NECTIN2, TOMM40, ENSG00000267282, APOC1, APOC1P1, RELB, FOSB, VASP,
OPA3, QPCTL, SNRPD2, IRF2BP1, CALM3, PPP5D1P, DACT3, DACT3-AS1, ARHGAP35, ZC3H4, KPTN, ENSG00000268061, NOP53, GRWD1, SULT2B1, SPHK2, RPL18, IZUMO1, PPP1R15A, AC026803.2, GYS1, RUVBL2, RPL13A, RPS11, BCL2L12,
IRF3, PRMT1, KCNC3, NR1H2, JOSD2, ENSG00000269388, LINC01530, ZNF350, ZNF615, ZNF432, AC011468.5, ZNF616, ZNF888, ZNF331, PRPF31, TFPT, MBOAT7, TSEN34, LENG8, LENG8-AS1, ENSG00000267265, RDH13, AC020922.4, KMT5C, RPL28,
UBE2S, ZNF628, ENSG00000269859, NAT14, ZNF581, U2AF2, EPN1, AC008735.2, ZNF444, ZSCAN5A, ZNF805, ZNF460, ZNF460-AS1, ZNF543, ZNF304, AC005261.2, ZNF547, TRAPPC2B, ENSG00000268133, ZNF772, ENSG00000268163, ENSG00000268266, ZIK1, ZNF776, ZNF552,
ZSCAN22, LOC105372480, RPS5, MIR4754, SLC27A5, AC012313.9, TRIM28, RN7SL525P, CHMP2A, UBE2M, ENSG00000267858, MZF1, RPL23AP79, SH3YL1, ENSG00000290112, EIPR1, RNASEH1, RNASEH1-DT, ENSG00000286905, ID2-AS1, YWHAQ, NOL10, RN7SL832P, LINC01376, MIR4757,
LAPTM4A, ENSG00000223734, LDAH, SF3B6, FAM228B, DNAJC27, DNAJC27-AS1, ASXL2, SELENOI, ADGRF3, CENPA, GTF3C2, GTF3C2-AS2, EIF2B4, SNX17, IFT172, BABAM2, RBKS, FOSL2, TRMT61B, WDR43, YPEL5, LCLAT1, SPAST, NDUFAF7,
CEBPZ, ATL2, GEMIN6, THADA, PLEKHH2, DYNC2LI1, LRPPRC, ENSG00000288707, PREPL, CAMKMT, MSH6, CHAC2, ERLEC1, ENSG00000115239, ACYP2, PUS10, PEX13, USP34, USP34-DT, AFTPH, ENSG00000260101, SPRED2, LOC105369167, PNO1, DNAAF10,
PPP3R1, AC017083.1, MXD1, SNRPG, EXOC6B, PRADC1, CCT7, ALMS1, ENSG00000285068, STAMBP, DGUOK, DOK1, LOXL3, MRPL19, GGCX, VAMP8, CHMP3, FAHD2A, TMEM127, LMAN2L, ACTR1B, LOC124900516, TSGA10, LIPT1, ENSG00000273155,
RPL31, AC016738.1, TSLIG2, ENSG00000272994, GCC2, RANBP2, NPHP1, CKAP2L, SLC35F5, DDX18, CLASP1, NIFK-AS1, IWS1, WDR33, SMPD4, MZT2B, PLEKHB2, SMPD4BP, MZT2A, RIF1, TANK, ENSG00000224467, FASTKD1, PPIG, PHOSPHO2,
CFAP210, ENSG00000213160, HAT1, LNPK, AC074286.1, HNRNPA3, AC079305.3, MIR4444-1, NFE2L2, AC079305.1, IFT70B, CHROMR, FKBP7, ENSG00000237298, CWC22, NUP35, WDR75, ENSG00000288866, OSGEPL1, OSGEPL1-AS1, HIBCH, SLC39A10, COQ10B, C2orf69, LOC101927687,
CLK1, NIF3L1, PPIL3, STRADB, TRAK2, TMEM237, AC007279.2, ALS2, SUMO1, NOP58, NBEAL1, ZDBF2, FASTKD2, MDH1B, ENSG00000223725, CREB1, METTL21A, CCNYL1, SMARCAL1, ENSG00000235042, BCS1L, ZNF142, STK16, GLB1L, DNAJB2,
CHPF, TMEM198, SCG2, RHBDD1, ENSG00000290086, MFF, MFF-DT, ENSG00000289018, PTMA, ATG16L1, COPS8, COPS8-DT, PER2, ENSG00000283635, NDUFA10, CAPN10, CAPN10-DT, DTYMK, ING5, ZCCHC3, NRSN2-AS1, SOX12, SDCBP2, SDCBP2-AS1, ZNF343,
ENSG00000256566, AP5S1, SHLD1, ZNF133, SEC23B, LINC00652, LCDR, CFAP61, CRNKL1, XRN2, AL117332.1, LINC01431, ZNF337, ENSG00000226465, MCTS2, ID1, ENSG00000289875, TM9SF4, MAPRE1, TP53INP2, SPAG4, TGIF2, DLGAP4-AS1, TGIF2-RAB5IF, RAB5IF,
MANBAL, RALGAPB, IFT52, Z98752.4, DNTTIP1, WFDC3, ZNF335, SLC35H1, LOC124904917, DDX27, SPATA2, UBE2V1, AL161937.1, LINC01275, ADNP, ADNP-AS1, DPM1, MOCS3, AURKA, CSTF1, DIDO1, GID8, TPD52L2, ENSG00000268858, ENSG00000290226,
PRPF6, BTG3-AS1, LTN1, USP16, AF129075.2, CCT8, SYNJ1, PAXBP1-AS1, GART, SON, ENSG00000237945, ATP5PO, VPS26C, AP001412.1, DYRK1A, AP001437.1, AP001437.2, HMGN1, ZBTB21, ZNF295-AS1, RSPH1, RSPH1-DT, WDR4, NDUFV3, PKNOX1,
HSF2BP, RRP1B, RRP1, ADARB1, BCL2L13, ATP6V1E1, ESS2, ENSG00000260924, ENSG00000289481, UFD1, CDC45, RANBP1, TRMT2A, ZNF74, PPIL2, RSPH14, HPS4, SRRD, TFIP11, TFIP11-DT, PITPNB, TTC28-AS1, ENSG00000277460, ZMAT5, UQCR10,
PES1, RNF185, MIR3928, AL008719.1, Z82244.2, MYH9, TXN2, EIF3D, ENSG00000100101, NOL12, ANKRD54, MIR658, PICK1, DDX17, JOSD1, GTPBP1, RPL3, SNORD43, ATF4, TNRC6B, MRTFA, ST13, XPNPEP3, ACO2, PHF5A,
DESI1, XRCC6, SNU13, C22orf46P, SREBF2, SMDT1, PACSIN2, TBC1D22A, TRCR1, MIR6821, TUBGCP6, ENSG00000288871, NCAPH2, LMF2, TRNT1, EDEM1, AC026202.3, LMCD1, ENSG00000227110, RAD18, THUMPD3-AS1, CRELD1, EMC3, ENSG00000291224, FANCD2,
ENSG00000291078, ATG7, XPC, LSM3, CCDC174, RBSN, ENSG00000289750, HACL1, BTD, DPH3, OXNAD1, RAB5A, EFHB, SGO1, ENSG00000231304, TOP2B, MIR4442, NGLY1, OXSM, NEK10, AC099535.2, CLASP2, OXSR1, WDR48, SCN11A,
GORASP1, TTC21A, LOC105377035, RPSA, ENSG00000223797, ULK4, SS18L2, CCDC13, SNRK, TCAIM, AC104187.1, C3orf86P, ZNF501, KIAA1143, KIF15, EXOSC7, ZDHHC3, PTPN23, PTPN23-DT, MAP4, ZNF589, SHISA5, ARIH2, ARIH2OS, IMPDH2,
AC137630.3, QRICH1, ENSG00000290315, USP19, GMPPB, TRAIP, HYAL3, NAA80, AC096920.1, RBM15B, DCAF1, WDR82, GLYCTK, PHF7, BAP1, GNL3, PBRM1, RFT1, DCP1A, SELENOK, ENSG00000289063, CCDC66, ENSG00000174840, AC092418.2, ARF4,
ENSG00000272146, SLMAP, RPP14, HTD2, SLC25A26, TMF1, FOXP1, ENSG00000270562, PROS1, ARL13B, ENSG00000184220, TBC1D23, AC129803.1, TRMT10C, PCNP, ZBTB11, ZBTB11-AS1, RPL24, ENSG00000244119, IFT57, CIP2A, DZIP3, SLC35A5, ATG3, GTPBP8,
AC074044.1, ATP6V1A, NAA50, AC108693.2, QTRT2, CCDC191, ZBTB20, AC026341.1, TMEM39A, GOLGB1, ENSG00000288868, WDR5B, ENSG00000242531, WDR5B-DT, HSPBAP1, SEC22A, UMPS, ENSG00000288713, RUVBL1, RPN1, ACAD9, ACAD9-DT, ISY1, ISY1-RAB43, ENSG00000288996,
PIK3R4, CDV3, TOPBP1, ENSG00000291042, NCK1, NCK1-DT, CEP70, COPB2, COPB2-DT, SLC25A36, ZBTB38, RNF7, ENSG00000285558, ATP1B3, XRN1, RNF13, TSC22D2, SERP1, EIF2A, DHX36, LEKR1, CCNL1, MLF1, MLF1-DT, IFT80,
SMC4, NMD3, MYNN, SEC62, FHL1P1, NDUFB5, MRPL47, ENSG00000288698, DNAJC19, SOX2-OT, ABCC5, FAM131A, MAP3K13, SENP2, TRA2B, DNAJB11, TBCCD1, EIF4A2, AC112907.3, BCL6, ENSG00000289331, ENSG00000290021, OPA1, EEF1A1P23, ENSG00000231770,
TFRC, RNF168, SENP5, ENSG00000289446, NCBP2, NCBP2AS2, DRC9, LMLN, ZNF721, PIGG, ATP5ME, MYL5, TMEM175, GAK, MAEA, UVSSA, TACC3, TMEM129, NELFA, FAM193A, SLC75A1, ENSG00000249673, FAM86EP, ENSG00000253917, TMEM128,
ENSG00000289032, STX18, STX18-AS1, MRFAP1L1, ACOX3, TRMT44, RAB28, BOD1L1, MIR5091, PACRGL, RFC1, LIAS, RPL9, N4BP2, ENSG00000205794, RHOH, SLC30A9, GUF1, ATP10D, ENSG00000286294, OCIAD1, SCFD2, AASDH, ENSG00000269921, PAICS,
UBA6, UBA6-DT, YTHDC1, COX18, ANKRD17, ANKRD17-DT, RCHY1, THAP6, G3BP2, CCNI, ENSG00000289496, BMP2K, BMP2K-DT, HNRNPDL, ENOPH1, SEC31A, THAP9, THAP9-AS1, COQ2, FAM13A, SMARCAD1, SMARCAD1-DT, MTTP, TRMT10A, SLC9B1,
CENPE, GSTCD, INTS12, CYP2U1-AS1, RPL34, RPL34-DT, OSTC, GAR1, GAR1-DT, AP1AR, ENSG00000260526, ZGRF1, LARP7, CAMK2D, SNHG8, SNORA24, ENSG00000291201, METTL14, METTL14-DT, SEC24D, GTF2IP12, ENSG00000291203, MAD2L1, ENSG00000250938, ANXA5,
EXOSC9, CCNA2, BBS7, BBS7-DT, BLTP1, BBS12, ENSG00000224786, HSPA4L, PLK4, PGRMC2, SCLT1, C4orf33, NOAZFP, ANAPC10, ABCE1, ENSG00000285713, SLC10A7, ENSG00000288998, PRMT9, RPS3A, GATB, FBXW7, MIR4453HG, MIR4453, ARFIP1,
TIGD4, ETFDH, C4orf46, NAF1, CBR4, ENSG00000251445, NEK1, CLCN3, FBXO8, CEP44, IRF2, IRF2-DT, AC099343.4, LRP2BP, ANKRD37, UFSP2, CFAP96, CLPTM1L, ENSG00000286388, ICE1, ICE1-DT, TENT4A, MTRR, FASTKD3, ENSG00000250106,
OTULIN, OTULIN-DT, GOLPH3, ENSG00000272086, SUB1, RAD1, BRIX1, SKP2, LMBRD2, TTC33, HMGCS1, TMEM267, AC114956.3, MRPS30, MRPS30-DT, MTREX, DHX29, IL6ST, GPBP1, ENSG00000289152, DEPDC1B, ENSG00000287434, IPO11, ADAMTS6, PPWD1,
CENPK, SREK1, AC025442.1, SLC30A5, BDP1, ANKRA2, UTP15, HMGCR, AC008897.2, POC5, AGGF1, ENSG00000285000, JMY, HOMER1, ZCCHC9, CKMT2-AS1, CCNH, ENSG00000285190, ARB2A, ARB2A-DT, SLF1, KIAA0825, AC025766.1, ELL2, AC104123.1,
ERAP1, CHD1, LOC100289230, FAM174A, FAM174A-DT, FBXL17, ENSG00000286503, FER, PJA2, YTHDC2, ATG12, AP3S1, COMMD10, ENSG00000271918, SRFBP1, RAPGEF6, SLC22A4, GDF9, UQCRQ, AFF4, AFF4-DT, C5orf15, PPP2CA, MIR3661, ENSG00000270177,
ENSG00000272772, CDKL3, UBE2B, ENSG00000273345, JADE2, SAR1B, SEC24A, HNRNPA0, CDC23, CDC25C, ENSG00000120709, ENSG00000289267, EGR1, HSPA9, MATR3, PAIP2, SPATA24, UBE2D2, PURA, LOC124900193, ANKHD1, ANKHD1-DT, ANKHD1-EIF4EBP3, HARS2, HARS1,
VTRNA1-1, ENSG00000292256, VTRNA1-2, VTRNA1-3, TAF7, ENSG00000288095, LARS1, FBXO38, RBM22, DCTN4, UBLCP1, ENSG00000288764, TTC1, Y_RNA, SLU7, HMMR, NUDCD2, LOC105377730, ENSG00000289170, ENSG00000288737, RNF44, GRK6, DDX41, TMED9, NHP2,
ENSG00000289726, CLK4, HNRNPH1, AC008443.9, TRIM52, ENSG00000248275, MIR4645, AL138831.2, ENSG00000288904, NEDD9, HIVEP1, JARID2, JARID2-AS1, ATXN1, ENSG00000229931, ENSG00000289863, FAM8A1, ENSG00000286885, ENSG00000272269, NUP153, LNC-LBCS, ENSG00000289981, E2F3, C6orf62, ENSG00000288851,
LINC02828, H4C2, H3C2, H4C3, ENSG00000291336, H2AC6, H2BC4, H2BC5, ENSG00000289117, ENSG00000291338, H4C4, ENSG00000216331, H4C5, H4C8, ENSG00000289447, ABT1, H2BC11, H2AC11, H2BC12, MIR3143, H2AC12, ZNF184, AL021918.5, LINC01012, H2BC13,
ENSG00000217862, H2AC13, H2BC15, H2AC15, H2BC16P, H2AC16, ZNF165, AL121944.1, ZSCAN23, ENSG00000286819, Z98745.2, ENSG00000224157, POLR1H, POLR1HASP, ENSG00000278773, PPP1R11, TRIM26, HLA-L, HCG18, TRIM39, PRR3, GNL1, ABCF1, ENSG00000290047, ATAT1,
MDC1, TUBB, HCG20, HCG27, AL662844.4, PRRC2A, ENSG00000289375, APOM, BAG6, ABHD16A, LSM2, SKIC2, NELFE, WHR1, DXO, FKBPL, PPT2, PPT2-EGFL8, LOC100507547, ENSG00000285085, HLA-DRA, HLA-DQB1, PSMB8-AS1, PSMB8, PSMB9,
HLA-DMB, HLA-DMA, ENSG00000248993, BRD2, AL645941.3, MIR219A1, RING1, ENSG00000288751, KIFC1, PHF1, CUTA, ILRUN, ILRUN-AS1, TAF11, ZNF76, TBC1D22B, TMEM217, TMEM217B, CMTR1, BTBD9, TOMM6, BYSL, MED20, ENSG00000288721, TBCC,
CNPY3, ENSG00000287825, MRPL2, KLC4, TJAP1, POLR1C, GTPBP2, MAD2L1BP, HSP90AB1, AARS2, CDC5L, CD2AP, ENSG00000270761, CENPQ, MMUT, ELOVL5, DST, BAG2, ENSG00000226803, PTP4A1, AL135905.1, LOC128125822, LMBRD1, FAM135A, FAM135A-AS1,
MTO1, EEF1A1, ENSG00000229862, TTK, SNHG5, SLC35A1, RNGTT, ENSG00000280277, ENSG00000289931, MDN1, MAP3K7, ATG5, QRSL1, ENSG00000287044, SESN1, CEP57L1, CD164, AL359711.2, WASF1, CDC40, CDK19, AMD1, REV3L, TRAF3IP2-AS1, MARCKS,
DSE, TSPYL4, TBC1D32, SERINC1, PKIB, ENSG00000279114, NCOA7, HINT3, CENPW, ECHDC1, SLC2A12, HBS1L, LOC124901405, AHI1, AHI1-DT, IFNGR1, TNFAIP3, ENSG00000237499, CCDC28A, CCDC28A-AS1, HECA, VTA1, NMBR, HIVEP2, ENSG00000232618,
ENSG00000229017, AIG1, LTV1, SF3B5, STXBP5-AS1, PPIL4, PACRG, PRKN, ERMARD, DYNLT2, TBP, CHLSN, ZFAND2A, ZFAND2A-DT, PSMG3, PSMG3-AS1, ENSG00000235944, ENSG00000291099, AIMP2, PMS2, USP42, FAM220A, SMIM10L3, DAGLB, C1GALT1,
RPA3, UMAD1, ENSG00000283549, POLR1F, NUP42, MALSU1, TRA2A, CYCS, HNRNPA2B1, CBX3, SKAP2, HIBADH, TAX1BP1, TAX1BP1-AS1, MTURN, LOC105375216, GARS1, ENSG00000196295, KBTBD2, HERPUD2, HERPUD2-AS1, SEPTIN7, SEPTIN7-DT, STARD3NL, ENSG00000188185,
C7orf25, COA1, OGDH, H2AZ2, PURB, AC004854.2, FASTKD4, SEPTIN7P2, ENSG00000291208, LANCL2, MRPS17, ZNF138, LINC03006, ENSG00000272693, LINC00174, LINC03011, RABGEF1P1, LOC100996437, ENSG00000289015, RABGEF1, AC027644.3, ENSG00000289177, GTF2IRD1P1, SBDS, POM121,
AC211476.2, BUD23, DNAJC30, ELN-AS1, RFC2, GTF2I, CCDC146, ENSG00000214439, ENSG00000291121, PTPN12, DBF4, SLC25A40, ENSG00000105793, ENSG00000280440, GATAD1, TMBIM7P, CDK6, BET1, SLC25A13, SEM1, LMTK2, PDAP1, BUD31, ZNF394, ZKSCAN5,
ZBED8L, TRIM4, ZSCAN21, ZNF3, MCM7, AP4M1, ZCWPW1, MEPCE, PPP1R35, PPP1R35-AS1, AGFG2, MOSPD3, GNB2, POP7, VGF, PLOD3, ZNHIT1, PRKRIP1, HBP1, DUS4L, COG5, DUS4L-BCAP29, CBLL1, CBLL1-AS1, DLD
